Organism: Mus musculus
Source: miEAA, GO Annotations indirect mature

microRNAs (39):
mmu-miR-10a-5p, mmu-miR-10b-5p, mmu-miR-1195, mmu-miR-1306-5p, mmu-miR-136-5p, mmu-miR-148a-3p, mmu-miR-148b-3p, mmu-miR-149-5p, mmu-miR-152-3p, mmu-miR-1896, mmu-miR-190a-5p, mmu-miR-1950, mmu-miR-1960, mmu-miR-19b-3p, mmu-miR-1b-5p, mmu-miR-24-3p, mmu-miR-297a-5p, mmu-miR-301b-3p, mmu-miR-3087-3p, mmu-miR-3089-5p, mmu-miR-3097-3p, mmu-miR-3106-5p, mmu-miR-324-3p, mmu-miR-329-3p, mmu-miR-3470b,
mmu-miR-3473c, mmu-miR-362-3p, mmu-miR-466d-5p, mmu-miR-466i-5p, mmu-miR-466k, mmu-miR-466l-3p, mmu-miR-466l-5p, mmu-miR-493-3p, mmu-miR-541-5p, mmu-miR-546, mmu-miR-679-5p, mmu-miR-712-5p, mmu-miR-717, mmu-miR-760-5p

microRNA set: S-adenosyl-L-methionine binding (GO:1904047)
